NFKB2 (nuclear factor kappa B subunit 2)
Homo sapiens, ChEA3 tissue library, cervix

Content: genes co-expressed with the factor in samples of this tissue

Co-expressed genes (300):
TPRA1, CTU2, PNKP, EML2, DCAF15, BBC3, SLC26A6, ZFPM1, RFNG, JUNB, KB-226F1.4, DUS1L, SHARPIN, HDAC10, MYL5, FASTK, N4BP3, PIM3, TMC6, ABTB2, ZSWIM4, GPS1, FCSK, GALK1, CDT1,
NT5C, EGFL7, ATG4D, RHOT2, CORO7, NAPRT, CDK10, ABHD8, SLC49A3, CASKIN2, E4F1, DXO, TSPAN4, CHTF18, PKMYT1, HSF1, TAF1C, PKDCC, KLHDC4, ARFGAP1, SLC25A10, HCFC1, ANKRD9, ZNF276, RAC3,
LIME1, KLHL17, ZNF598, MRPL38, RELT, TBL3, PEX11G, PCNX3, CIMAP1B, AANAT, LENG9, TYK2, HAGHL, EPOR, TNFRSF12A, FSCN2, TRAF4, SIPA1, AP5B1, CAPN15, PIEZO1, JMJD4, TRAPPC14, LMF2, IFRD2,
SCRN2, KMT5C, LRRC14, HIP1R, STK11IP, MIIP, NDOR1, XAB2, FGFR4, SLC16A3, MLST8, PNPLA2, MCRIP2, FASTKD4, RNF123, HCFC1R1, SPSB3, CACTIN, NOTUM, PHF1, TRMT61A, TRIM47, PIGQ, GCAT, URAHP,
NAA80, GLI4, GPR137, FHOD1, SSBP4, BRAT1, LONP1, FSTL3, IER2, CAPN10, PHB2, PPP1R35, METRN, WDR18, MAPK12, PLEKHH3, ZC3H3, HES4, FLYWCH1, ABHD17A, VARS1, SLC33A2, ADAM15, TEDC2, AP5Z1,
TSSC4, SLC75A1, RP11-216M21.1, ACADS, MAFG, EME2, SBF1, SKIC2, ARRDC1, FAAP100, H2AC25, PUSL1, DUS3L, THAP7, PISD, DENND4B, TRABD, SBNO2, PCSK4, CD151, BCAR1, SLC2A8, PROB1, TMEM150A, ICAM5,
YDJC, OXLD1, ZDHHC8, SIRT7, FAM53A, THOC6, SLC4A2, PAXX, COMTD1, POLRMT, HGS, FBXL6, DGKQ, FUT7, GPT, RP11-216L13.21, TMEM161A, YIF1B, RAB26, LRFN4, REXO1, TMEM259, PKN3, MAP3K11, RNPEPL1,
GMPPB, WDR90, BOLA1, H2AC4, ARFRP1, EPOP, AMDHD2, TMEM184A, ABCA7, APRT, RASSF7, DDA1, PPFIA3, PLEKHG4, ADCK5, TAS1R3, HPS6, RHPN1, PPP1R16A, ADM5, RHBDL1, YJU2B, ARMC7, CCDC78, ZGPAT,
PRR25, TONSL, CC2D1A, F12, BAHCC1, TMEM132A, ERCC2, FBXL9P, C19orf25, KREMEN2, LDHD, FBXL15, NDUFA11, PAQR4, GTPBP3, KATNB1, DCXR, MOGS, IL17RC, AXIN1, H3C8, TRMT1, WDR24, TRIM11, CORO1B,
DVL1, OGFR, FBXW5, GTPBP1, SLC39A13, SIGIRR, TIMM44, ASPNAT, POLM, MUS81, ADAMTSL5, HIC2, GALNS, PITPNM1, MVD, EML3, DGAT1, CBS, CTC-398G3.1, ANTKMT, ASPSCR1, SGSH, PNPLA6, APBA3, MPND,
DNASE1L2, GPAA1, DPP7, TELO2, SMPD2, POLD1, NUBP2, INTS1, UBALD1, BAX, DOT1L, MAMDC4, ID1, PDE6G, MAP3K10, GUK1, H4C2, UNC119, SGSM3, NPDC1, LSMEM2, MNMIP1, TNK1, CYBC1, TMEM89,
PRAP1, PRAMENP, NYAP1, IRF2BP1, PRRC2A, GFUS, SLC25A39, TSEN54, LRRC45, HDAC7, RRP1, ABHD16B, ST6GALNAC4, CYBA, TAFAZZIN, GRIN1, NSMF, AUP1, UNK, METTL26, PGP, BRD2, SARS2, HEXIM2, DUSP8
